Organism: Rattus norvegicus
Source: Rat Genome Database disease ontology annotations
Evidence codes: ISO sequence orthology

Genes annotated directly (1):
- Coq8b (coenzyme Q8B): ISO from OMIM; ISO from ClinVar PMID:16199547

Disease: nephrotic syndrome type 9
A familial nephrotic syndrome characterized by steroid-resistant proteinuria, hypoalbuminemia and edema with onset in the first or second decade of life that has material basis in homozygous or compound heterozygous mutation in the COQ8B gene on chromosome 19q13.
Identifier: DOID:0080391
Synonyms: ADCK4 & COQ8B-RELATED DISORDERS; COQ8B-RELATED CONDITION; NPHS9
Parent terms: is a autosomal recessive disease; is a familial nephrotic syndrome
